Organism: Homo sapiens
Source: Harmonizome dataset CCLE Cell Line Gene CNV Profiles
Set type: cell line
Association: gene-cell line associations by copy number variation of gene across cell lines
Measurement: copy number variation by microarray

High copy number (828):
SFMBT1, LOC388692, ARNT, LRRC4C, POU5F1P4, LOC220729, PMF1, TSACC, PMF1-BGLAP, BGLAP, PAQR6, CCT3, TMEM79, SMG5, VHLL, GLMP, SLC25A44, SEMA4A, SCARNA4, SNORA80E, RIT1, SYT11, KHDC4, LAMTOR2, RAB25,
MEX3A, RXFP4, LCE3B, GON4L, MSTO1, MIR555, SSR2, UBQLN4, ARHGEF2, MIR9-1, MIR9-1HG, RHBG, NBPF15, LMNA, ASH1L-AS1, MUC4, NBPF14, LCE4A, KPLCE, LCE2A, LCE2D, LCE3A, LCE2B, RUSC1-AS1, LCE2C,
RUSC1, FDPS, PKLR, HCN3, EFNA3, DCST1, EFNA4, ADAM15, LOC100505666, LCE1F, KPRP, FAM163A, RGSL1, TOR1AIP2, LINC00272, TOR1AIP1, GLUL, CEP350, TEDDM1, NPHS2, TDRD5, ZNF648, STX6, LINC01699, MR1,
IER5, KIAA1614, NBPF10, SCAMP3, CLK2, ENTREP3, CHRNB2, ADAR, SPRR2G, SPRR2C, LORICRIN, LELP1, PRR9, SPRR1A, SPRR4, CRCT1, LCE5A, CRNN, LCE3E, RNASEL, LOC284648, RGS16, RGS8, PMVK, LENEP,
MIR4258, CKS1B, SHC1, PBXIP1, PYGO2, FLAD1, ZBTB7B, DCST2, LCE3D, SHE, UBE2Q1, MIR5087, HAX1, LTAP1, ATP8B2, AQP10, UBAP2L, CFAP141, TPM3, MIR190B, TEX35, MIR4424, C1orf220, ASH1L, SHCBP1L,
CT45A5, CACNA1E, GJA8, TOR3A, FAM20B, ANGPTL1, H3C13, H2BC20P, FCGR1A, SF3B4, MTMR11, IL6R, SPRR3, SPRR1B, SPRR2F, KCNN3, PGLYRP3, PGLYRP4, MIR3121, S100A7P3, S100A7A, LCE6A, SMCP, IVL, RALGPS2,
LCE1B, LCE1A, LAMC2, LCE1C, DHX9, LAMC1, FLG, NPL, FLG2, S100A7, LHX4-AS1, FLJ23867, QSOX1, LHX4, TDRD10, GJA5, S100A6, CREB3L4, SLC39A1, DENND4B, RPS27, RAB13, CRTC2, JTB, HJV,
SLC27A3, GATAD2B, ILF2, NPR1, SNAPIN, CHTOP, S100A13, S100A1, S100A14, S100A16, GPHRB, SPRR2D, SPRR2A, XPR1, OTUD7B, SPRR2B, PTGS2, PLA2G4A, S100A5, SPRR2E, THBS3, MUC1, MIR92B, MTX1, EFNA1,
DPM3, SLC50A1, BRINP2, PDZK1, NCF2, SMG7-AS1, SMG7, APOBEC4, ARPC5, RCSD1, MPZL1, MPC2, RASAL2-AS1, LOC730102, NUDT17, GNRHR2, RBM8A, POLR3C, TXNIP, PEX11B, INTS3, PIAS3, ANKRD35, NUP210L, ABL2,
S100A4, S100A2, S100A3, RPTN, TCHHL1, S100A11, TCHH, HRNR, PDIA3P1, CHD1L, TSEN15, COLGALT2, S100A8, GPR161, SFT2D2, TIPRL, CD160, LOC645166, GPHRA, H2AC20, H2BC21, H2AC21, S100A9, ACBD6, EDEM3,
STYXL2, GPA33, MAEL, KRTCAP2, TRIM46, SRGAP2B, ODR4, OCLM, PDC, ILDR2, MIR488, PAPPA2, PLEKHO1, TADA1, POGK, FMO9P, LCE3C, NMNAT2, C1orf21, DCAF6, ACP6, BCL9, SEC16B, ANKRD34A, POLR3GL,
ITGA10, LIX1L, PRPF3, CIART, C1orf54, ANP32E, CA14, APH1A, KIAA0040, S100A10, THEM5, THEM4, C2CD4D, LOC100132111, LINGO4, RORC, TPR, PRG4, TDRKH, GPR52, RIIAD1, OAZ3, MRPL9, ANKRD36BP1, TBX19,
MIR557, LOC100505918, XCL2, PRKAB2, XCL1, LINC00624, FMO5, S100A12, MIR554, CGN, TUFT1, BOLA1, SV2A, ATP1B1, CREG1, CD247, POU2F1, ADCY10, GS1-279B7.1, IVNS1ABP, ASTN1, SEC22B, VPS45, MRPS21, MRPS14,
CACYBP, TNN, RC3H1, CELF3, HMCN1, SNX27, RASAL2, CDC42SE1, C1orf56, MLLT11, TIPE2, SEMA6C, RGL1, LYSMD1, GABPB2, LOC728989, SCARNA3, ECM1, FALEC, SLC19A2, CCDC181, BLZF1, RNF2, NIBAN1, PHETA1,
SCYL3, METTL18, CTSK, SELENBP1, SETDB1, SERPINC1, COP1, ANXA9, CERS2, BNIPL, MINDY1, PRUNE1, TNFAIP8L2-SCNM1, SCNM1, HSD17B7, CCDC190, FIRRM, MIR3658, RHEX, CTSS, HYDIN2, TMCO1, HORMAD1, ADAMTSL4, ENSA,
MCL1, MIR4257, GOLPH3L, BRAP, NTMT2, MIR3119-2, MIR3119-1, TARS2, RNF115, RPRD2, F5, PSMB4, SELP, DPT, SELL, TNFSF4, TNFSF18, LOC100506023, SNORD75, SNORD80, SNORD81, SNORD76, SNORD79, SNORD74, ZBTB37,
SNORD47, SNORD44, GAS5, SNORD77, GAS5-AS1, SNORD78, METTL13, SH2B3, MIR214, DNM3OS, MIR3120, MIR199A2, SUCO, CCDC63, PPP1CC, PIWIL1, HVCN1, LINC00626, MGST3, VPS72, TMOD4, LINC01142, FZD10, LOC100190940, FZD10-AS1,
GORAB, LOC440700, ALDH9A1, FMO6P, FMO3, MIR1295B, MIR1295A, MIR3612, SLC15A4, PSMD4, ZNF687, RFX5, PI4KB, PIP5K1A, LOC100505795, GLT1D1, RGS4, DDR2, MIR921, FAM78B, POGZ, SELE, VAMP4, MYOC, ATXN2,
FCGR1CP, PRDX6, FASLG, CENPL, SLC9C2, PIGC, C1orf105, SWT1, VHRT, MYL2, CUX2, ANAPC7, TCTN1, MORN3, ORAI1, LOC653513, PFN1P2, PRRX1, RXRG, LMX1A, LRRC52, FMO2, FMO1, MROH9, LINC01089,
SETD1B, FRMPD2B, HPD, RHOF, TOP1P1, GBA1, NUF2, PYHIN1, ALDH2, FMO4, KIFAP3, RPL6, KLHL20, OR6K6, DARS2, OR6N1, LOC730159, MAPKAPK5-AS1, ADAM1A, ERP29, TNR, TMEM116, OR6K2, OR6K3, OR10Z1,
RAN, LINC01257, SPTA1, OR6N2, TRMT1L, MNDA, ARPC3, RAD9B, PPTC7, LOC440117, ATP2A2, VPS29, FAM216A, GPN3, LINC02393, TMEM120B, STX2, RIMBP2, LOC400794, BCL7A, PSMD9, CFAP251, RNF34, GBA1LP, OAS3,
OAS2, LINC00943, NME7, OR10J3, AIM2, FCER1A, CADM3-AS1, ACKR1, CADM3, IFI16, OAS1, RPH3A, PRRC2C, UCK2, ANKRD45, LINC00944, OR6Y1, OR10X1, OR6P1, OR10J1, CRP, APCS, MIR556, SPATA46, FCRL6,
CFAP45, DUSP23, VSIG8, SNHG28, SLAMF8, LINC00939, NAA25, TBX5-AS1, TBX5, LOC100128554, ANAPC5, CAMKK2, KDM2B, PLBD2, UAP1, LHX5, SDSL, SDS, TRAFD1, ADGRD1, ACAD10, DUSP12, MIR4654, OR10K2, OR10T2,
OR10K1, OR10R2, MAPKAPK5, CD1B, CD1E, HECTD4, OR10J5, C1orf226, UHMK1, SH2D1B, LINC00507, MLXIP, LINC01133, TAGLN2, KCNJ10, PIGM, IGSF9, IGSF8, KCNJ9, ATP1A2, SLAMF9, ETV3, CYCSP52, ETV3L, MIR765,
LRRC71, ARHGEF11, RBM19, TBX3, PEA15, DCAF8, CASQ1, CCDC92, P2RX4, CFAP73, SLC8B1, DRC10, RITA1, DDX54, TPCN1, TMEM233, DTX1, SLAMF6, DIABLO, B3GNT4, IL31, VPS33A, LRRC43, FCRLB, LCE1D,
SH2D2A, INSRR, NTRK1, PEAR1, CD5L, CD1C, CD1A, P2RX7, LOC646268, DENR, HCAR3, HCAR1, HCAR2, CFAP126, FCRL1, ATP6V0A2, PEX19, NHLH1, DNAH10, OLFML2B, RASAL1, NOS1AP, PRKAB1, HSPB8, DNM3,
NOS1, LINC00934, FCRLA, AACS, CDK2AP1, SBNO1, CRABP2, METTL25B, ISG20L2, MRPL24, HDGF, FCRL2, PRCC, RSRC2, SFSWAP, VSIG10, KNTC1, HNF1A-AS1, HNF1A, OASL, C12orf43, CD1D, DDX55, PEBP1, KIRREL1,
FCRL5, VPS37B, HIP1R, CCDC62, ABCB9, ARL6IP4, OGFOD2, MIR4304, LCE1E, LY9, SDHC, MPZ, PFDN2, KLHDC9, PPOX, DEDD, USP21, NIT1, B4GALT3, UFC1, ADAMTS4, SLAMF7, KSR2, PTPN11, SLAMF1,
CD84, SUMO1P3, NCSTN, COPA, FCRL4, SUDS3, MIR1178, VANGL2, ACADS, NAXE, GPATCH4, TTC24, HAPLN2, RFC5, WSB2, MIR4472-2, LOC100507091, MTRFR, MPHOSPH9, IQGAP3, MMP17, DDX51, NOC4L, PUS1, CLIP1-AS1,
SNRNP35, RILPL1, MIR3908, TMED2, FCRL3, TMEM132B, RILPL2, KMT5A, BICDL1, ITLN1, MIR5187, NR1I3, APOA2, TOMM40L, FCER1G, NDUFS2, CD244, USF1, ARHGAP30, NECTIN4, TSTD1, F11R, ITLN2, MIR620, PBX1,
CIT, FBXO21, TESC, MAP1LC3B2, ZNF664, MEF2D, MIR504, FGF13-AS1, FGF13, LINC00173, SRRM4, RGS5, MIR4700, UNC119B, NES, BCAN, CD48, MLEC, DHX37, CABP1, PITPNM2, RFLNA, MIR4498, RAB35, ZCCHC8,
SPRING1, SPPL3, RNFT2, GALNT9, EP400, ULK1, EP400P1, SNORA49, LOC100130238, HRK, CLIP1, POP5, PCP4L1, MED13L, AXDND1, UBC, MIR5188, BRI3BP, RPLP0, GCN1, EIF2B1, SOAT1, F9, SRD5A1P1, NOTCH2NLA,
FBRSL1, SCARB1, PXN-AS1, PXN, RNF10, TAOK3, TMEM132C, LDOC1, COX6A1, TRIAP1, MAP7D3, ADGRG4, LINC00965, SIRT4, PLA2G1B, NRAV, COQ5, ZNF664-RFLNA, MIR320D2, CCDC60, MSI1, GATC, SRSF9, DYNLL1, VGLL1,
MIR505, CXorf66, NCOR2

Low copy number (1410):
PGR, ARHGAP42, ANGPTL5, CEP126, MDM2, NBEA, EDA, MIR3920, CFAP300, TRPC6, MMP13, DCUN1D5, MMP8, MMP3, MMP1, MMP10, MMP12, MMP27, WTAPP1, MMP20, MMP7, USP10, TMEM123, KIAA1671, YAP1,
ELFN2, BIRC2, BIRC3, EPN2, SLC2A1, CCND2, LTO1, FGF19, CCND1, GPR152, CDK2AP2, TMEM134, RPS6KB2, PTPRCAP, CORO1B, CABP4, CABP2, CARNS1, RAD9A, PPP1CA, CLCF1, TBC1D10C, SSH3, DOC2GP, NUDT8,
NDUFV1, ANKRD13D, ACY3, GSTP1, TBX10, ALDH3B2, FGF4, MYEOV, C11orf24, MRGPRF, MRGPRD, SART1, TSGA10IP, CST6, GAL3ST3, BANF1, EIF1AD, CATSPER1, SF3B2, RCE1, TOP6BL, LRFN4, C11orf86, PC, AIP,
PITPNM1, POLD4, KDM2A, GRK2, FGF3, ALDH3B1, MIR4691, NDUFS8, TCIRG1, RNASEH2C, KAT5, AP5B1, C11orf68, DRAP1, RTN1, ACTN3, RBM14, RIN1, B3GNT1, BRMS1, CCDC87, SLC29A2, YIF1A, CNIH2, PACS1,
TMEM151A, CCS, KLC2, ZDHHC24, CD248, RAB1B, CNTN5, RBM14-RBM4, RBM4, RBM4B, SPTBN2, RHOD, SYT12, CTSW, CCDC85B, FIBP, FOSL1, LRP5, GAL, TESMIN, MIR548K, CTTN, FADD, PPFIA1, KMT5B,
CHKA, IGHMBP2, SNX32, BBS1, NPAS4, PELI3, MRPL11, KCNK7, MUS81, MRPL21, PPP6R3, ANO1, CDC20, MED8, MPL, ELOVL1, HYI, ARTN, ZNF691, FAF1, CDKN2C, GFAP, DNAAF19, KIF18B, EFTUD2,
CTSF, DPP3, LOC100130987, ZNRD2, ZNRD2-DT, FAM89B, EHBP1L1, SCYL1, CFL1, WNK1, UNC93B1, KDM4A-AS1, KDM4A, PLAAT5, DMAP1, CCDC24, SLC6A9, TIE1, CFAP57, TMEM125, EBNA1BP2, CFAP144, C1orf210, SZT2, B4GALT2,
ATP6V0B, TPCN2, DPH2, SLC22A25, MIR612, LTBP3, NEAT1, MALAT1, CDC42EP2, SIPA1, MIR4489, RELA, MIR4690, MAP3K11, BTBD7, CPT1A, ST3GAL3, LINC01144, HPDL, MUTYH, TOE1, AKR1A1, MMACHC, PRDX1, CCDC163,
SLC22A9, SLC22A10, TMEM53, MIR5584, KIF2C, UROD, HECTD3, SNORD46, SNORD55, SNORD38B, SNORD38A, RPS8, BEST4, DYNLT4, BTBD19, PLK3, EIF2B3, IPO13, PRKCB, OVOL1, KNCN, MKNK1-AS1, OR4C11, MAJIN, GPHA2,
NAALADL1, SNX15, ARL2-SNX15, SAC3D1, ARL2, BATF2, TM7SF2, ZNHIT2, CDCA5, VPS51, ZFPL1, TM2D1, MIR4711, UBASH3A, NASP, CCDC17, RPS15AP10, TMEM69, GPBP1L1, CYP2J2, KLHL27, NSUN4, FAAH, UQCRH, TSPAN1,
LRRC41, LURAP1, POMGNT1, LGALS12, PLAAT4, PLAAT2, ZFTA, SPINDOC, RTN3, SLC22A8, PCNX3, POLA2, PRKAA2, TACSTD2, EFEMP2, PLPP3, SHANK2-AS1, DLEU2L, ARMH1, ALG6, FOXD3, KLF17, SLC2A1-DT, USP1, ATPAF1,
MKNK1, MOB3C, TEX38, EFCAB14-AS1, CYP4Z2P, CYP4B1, CYP4A11, TAL1, PDZK1IP1, CYP4Z1, FOXE3, FOXD2-AS1, FOXD2, L1TD1, CMPK1, DMBX1, PPP2R5B, CDC42BPG, MRPL49, SYVN1, FAU, CATSPERH, EHD1, KIR3DL2, RAD54L,
TMEM61, MIR4426, MARK2, RCOR2, ATL3, MIR3664, LOC100507634, MIR4422, SLC22A20P, FRMD8, C8B, MYSM1, ITGB3BP, PFKFB3, SKINT1L, RPE65, DEPDC1, PTCH2, MIR4794, ANGPTL3, ATG4C, PTPRF, MIR1262, EFCAB14, CAPN1,
CYP4A22, LINC00853, FAM151A, MEN1, MAP4K2, RASGRP2, SLC22A12, SLC22A11, NRXN2, ANKRD13C-DT, CTH, FAM86C1P, HOOK1, C1orf87, SNORD123, SNHG18, TAS2R1, OR2L13, MYO19, BSND, SLC22A24, TIGD3, SLC25A45, DPF2, TTC4,
SRSF11, JUN, ANKRD13C, FYB2, FLJ42102, DHCR7, EFCAB7, ORC1, PRPF38A, CC2D1B, BTF3L4, KTI12, ZFYVE9, TUT4, GPX7, SHISAL2A, COA7, ZRANB2-DT, ECHDC2, ZYG11A, SERBP1, IL12RB2, MIR3671, MIR101-1, MIR99AHG,
PGM1, MIR1237, SF1, RPS6KA4, BAD, GPR137, TRMT112, PPP1R14B, KCNK4, CATSPERZ, CCDC88B, PYGM, PRDX5, ESRRA, MIR192, MIR194-2, LOC392196, ZNF705D, GADD45A, DIRAS3, CCT5, MARCHF6, MAST2, CMBL, JUN-DT,
LOC100129216, INSL5, MIR3117, IL23R, NAA40, COX8A, ANKRD33B, KRTAP5-10, KRTAP5-11, KRTAP5-8, KRTAP5-9, KRTAP5-7, NADSYN1, MROH7, USP24, MROH7-TTC4, LOC151484, GPR55, PIN1P1, C8A, LRRC40, TXNDC12, MIR761, RAB3B, MAGOH,
CZIB, CPT2, MIR186, ZRANB2, FAM86C2P, FLRT1, DYNLT5, MTRR, FASTKD3, TESK2, ZSWIM5, DOCK7, LINC00466, DMRTB1, SLC25A3P1, DIO1, YIPF1, IFT25, PXDN, TMEM59, CYB5R5, MRPL37, MIR4781, LDLRAD1, TCEANC2,
LAMTOR1, FOLR3, MIR3165, LRRC42, PLCB3, FKBP2, GNG12, ROPN1L, DNAI4, C1orf141, OMA1, UTRN, DMRTA2, RNF121, IL18BP, LOC100133315, SLC6A18, FOLR1, PHOX2A, INPPL1, FOLR2, NYAP2, TTC22, MIR139, MIR1471,
COPS7B, NPPC, PDE6D, LINC00471, PSMD1, HTR2B, LOC151475, PTMA, SPATA3, SPATA3-AS1, B3GNT7, CAB39, C2orf72, SNORD82, SNORA75, SNORD20, TEX44, MIR5095, UBE2QL1, LINC01018, MED10, RNF11, IFI44, LOC100507564, PODN,
SLC6A19, ZYG11B, ZRANB2-AS1, SLC5A9, CFAP90, AK4, NDC1, SLC35D1, TRPT1, NUDT22, VEGFB, DNAJC4, ATG2A, LHX8, IFI44L, ATPSCKMT, DAP, MIER1, SGIP1, PIGK, ASB17, MIR4457, CLPTM1L, ACADM, HSD52,
DNAJB4, GIPC2, MIR4458, STARD10, MIR4692, ARAP1, PDE2A, ARMC9, NUCLEOLIN, MIR4777, LINC02145, SRD5A1, TENT4A, CLPB, TTC39A, OSBPL9, MIR4696, MIR4636, LIPT2, FERMT3, TPBGL, FLJ31662, MIR326, SNORD15B, SNORD15A,
KLHL35, RPS3, CNN3, MACROD1, UBE2U, ABCD3, TPPP, ATG16L2, RNF220, ERI3, RAVER2, C1orf146, BTBD8, EPHX4, LRP8, CDCP2, LRTOMT, ANAPC15, NUMA1, SPDYC, CYP4X1, MIR4278, SNORD45A, SNORD45C, FAAHP1,
USP17L7, SLC6A3, FUBP1, NEXN, USP17L2, PLAAT3, PIK3R3, ZZZ3, MSH4, FAM66D, EXOC3-AS1, ARHGAP29, PCSK9, PARS2, OR2AT4, ECEL1, SLC9A3-OT1, MIR4456, ALPP, EXOC3, ITM2C, SLC9A3, MIR4635, NSUN2, GNG5,
RPF1, NRDC, UOX, KCNE3, STIP1, POLD3, SLCO2B1, MIR760, GCLM, ZNHIT6, ODF2L, CLCA1, RNF169, RWDD3, DEFB130A, LOC100133267, F3, SERPINH1, ARRB1, TLCD4, LOC729970, GDPD5, MOGAT2, LINC01020, SLC16A14,
LOC100129046, USP33, CACHD1, DNTTIP2, HSP90B3P, CDC7, RABGGTB, SNORD45B, STIL, GFI1, SSBP3, GRAPL, LINC01364, LMO4, LINC01140, IRX1, GABRA3, UCP2, UCP3, DNAJB13, COA4, MRPL48, ERICH3, SDHAP3, ZNF326,
GEMIN8P4, MIR4423, DNAH5, SH3GLB1, LRRC8C-DT, LRRC8B, LRRC8C, SLC12A7, EIF4E2, MIR5001, TIGD1, CHRNG, CHRND, ALPI, ECEL1P2, NMUR1, LOC100506688, NKD2, EPS15, SSX2IP, SAMD13, DNASE2B, MCOLN3, P4HA3, LRRC7,
PGM2L1, RNU5D-1, RNU5E-1, SPCS2, CHRDL2, LOC442132, PDCD6, AHRR, RPAP2, CCN1, LOC283214, SCP2, FPGT, HYDIN, CLCA3P, PTBP2, P2RY6, DGAT2, RELT, GBP1P1, MAP6, FNBP1L, TTLL7, ST6GALNAC5, FAM168A,
LINC01019, TMPRSS11E, NFIA, PLEKHB1, THAP12, GBP7, CLNS1A, LOC646626, BCL10, C1orf52, LRRIQ3, OMP, GTF2B, NEU3, MIR4458HG, AAMDC, INTS4, WNT11, LRRC14B, SP100, MRPL36, MCOLN2, PPME1, NUTM2A-AS1, ADGRL4,
PTGFR, ROR1, GLMN, CLCA2, ELAVL4, XRRA1, ARHGEF17, P2RY2, SLC35A3, MIR137, MIR2682, SLC38A7, MIR5698, FBXO36, SP140, DR1, APOBEC3C, GDPD4, C22orf46P, SNU13, SELENOF, BARHL2, NUDT4B, LOC100131564, PAAF1,
C2CD3, LOC728613, MIGA1, GBP2, GBP1, GBP5, OTUB1, SLC44A3, AQP11, RSF1, SYDE2, B3GNT6, HFM1, ZNF644, RBMXL1, PKN2, GOT2, ICE1, NDUFS6, VCAM1, IRX2-DT, MIR4277, PLEKHG4B, BRDT, CTBS,
TEF, SNORD21, RPL5, SNORA66, PLPPR4, ZC3H7B, CHADL, TOB2, PHF5A, ADGRL2, SLC71A1, LPCAT1, GBP6, BEND5, MIR137HG, FCHSD2, SNORA50A, SNORA46, TMED5, CCDC18, DPYD-AS1, SPATA6, CSDC2, PMM1, POLR3H,
XRCC6, DESI1, ACO2, TSKU, HS2ST1, MYO7A, SETD6, NDRG4, GINS3, DEFB108B, C1orf185, GBP4, PRKACB, CCL22, KYAT3, ARL2BP, CAPN5, MGC27382, RAB6A, L3MBTL2, MIR553, LRRC39, GPR88, LINC01349, EMSY,
IRX4, RNPC3, IRX2, LPAR3, APOBEC3D, LINC01555, EXTL2, RANGAP1, TRMT13, GSTM3, EPS8L3, DIPK1A, GSTM5, TRIP12, MIR138-2, PRSS54, LOC729987, MTF2, SP110, ACTG1P4, TRABD2B, DNAJC6, PLPPR5, AMY2B, TERT,
PSME3IP1, RSPRY1, EVI5, GUCY2EP, CLEC18C, COQ9, POLR2C, CCDC102A, DOK4, ADGRG1, ADGRG5, CCL17, CIAPIN1, DPH5, LRRC8D, DHCR24, RTCA, DBT, LRRC32, DDX19B, SNORD43, SNORD83A, SNORD83B, SNORD139, ATF4,
RPS19BP1, UVRAG, SLC25A17, FRRS1, MIR4766, DNAJB7, ST13, XPNPEP3, MT3, MT4, BBS2, MT2A, MT1L, MT1M, MT1E, MT1A, MT1DP, MT1JP, MT1F, MT1B, SLC12A3, HERPUD1, MT1X, MT1H, MT1G,
MT1IP, SLC30A7, USB1, ZNF319, MMP15, CFAP263, CSNK2A2, CFAP20, ADGRG3, PALMD, UBL4B, ALX3, ADAMTS16, DNAI3, NQO1, NOB1, MIR1538, CPNE2, KATNB1, CCDC134, DNAJA1P5, SDHA, CCDC127, SEC14L2, CCDC157,
KIAA1656, RNF215, MTFP1, GUCD1, SNRPD3, KDM4B, CX3CL1, S1PR1, CLCA4, HSF4, MATCAP1, NOL3, FBXL8, EXOC3L1, FBXL9P, TMEM208, ELMO3, E2F4, MIR328, FHOD1, SLC9A5, PLEKHG4, TPPP3, SNX7, PAK1,
SMG1P7, CSF1, EDC4, NRN1L, CDC14A, LOC400927, PRSS56, FGGY, EXOSC6, LOC100506083, DDX19A, MIR33A, DIS3L2, SEPTIN3, CEP72, APOBEC3G, APOBEC3F, PTGER3, TAFA3, RHOC, MOV10, PPM1J, CAPZA1, AKR7A2P1, SLC16A1,
ST3GAL2, OSM, RBX1, CASTOR1, SF3A1, FCSK, LIF, TBC1D10A, PATJ, AMFR, NUDT21, OGFOD1, SNORD111, SNORD111B, COG4, CRYBB3, SF3B3, SLC6A17, STRIP1, AHCYL1, LOC643441, MIR3935, GNAO1-AS1, LOC283856, GNAO1,
RBM15, CBX7, VPS4A, TMED6, NIP7, COG8, PDF, NFAT5, TERF2, CAPNS2, ADORA2A, DRC7, MORC2-AS1, ACER3, SMIM45, TERB1, DYNC1LI2, NAE1, CA7, POM121L10P, MORC2, NOL12, GGA1, SH3BP1, CIMAP2,
SLC12A4, DPEP3, CTRL, PSMB10, LCAT, CDC42EP1, LGALS2, KCTD19, LRRC36, CIAO2B, LGALS1, CES4A, NLRC5, PDP2, CDH16, RRAD, SREBF2, SHISA8, BCRP3, GGT1, LRRC75B, LOC285692, SLC35E4, SEC14L4, SDC4P,
CNOT1, SEC14L3, SEC14L6, TCN2, PES1, MIR3200, UQCR10, ASCC2, CETP, KANK4, TRADD, B3GNT9, ENKD1, C16orf86, HSD11B2, AGRP, ZDHHC1, THAP11, NUTF2, CBX6, MTMR3, KDELR3, DMC1, WBP2NL, AARS1,
LOC100506472, TAB1, MIEF1, RPL3, MGAT3, CENPM, LOC100128531, BCL2L15, PTPN22, AP4B1-AS1, POM121L9P, APOBEC3H, MIR659, MIR658, MIR4256, ANKRD54, GALR3, ALPG, TOP1P2, HENMT1, PIWIL3, CDH5, LINC00920, BEAN1, H1-0,
GCAT, PHTF1, SASS6, NIPSNAP1, CIMAP3, NUP93, CARD10, CTTNBP2NL, GNAT2, MIR197, RFPL1S, RFPL1, ENTHD1, KCNA2, KCNA3, MIR3653, SNORD125, AP1B1, LOC100129138, PROK1, CYMP, LAMTOR5, SELENOM, INPP5J, MFNG,
CYB5B, SLC6A2, LPCAT2, MIR1281, ZMAT5, HORMAD2, ESRP2, NEFH, DPEP2, NFATC3, PSKH1, TUG1, PHAF1, CES3, CBFB, PLA2G15, PDXP, DUSP18, GAL3ST1, EFCAB5, CABP7, OSBP2, ACD, PARD6A, GPSM2,
RIPOR1, GFOD2, ATP6V0D1, CENPT, EEIG2, DNAL4, NPTXR, MAFF, SUN2, CELSR2, PSRC1, SARS1, MYBPHL, CSNK1E, TMEM184B, DDX17, CD53, LRIF1, CEPT1, DRAM2, FAM227A, CBY1, TOMM22, JOSD1, SUSD2,
GPR61, SYPL2, CYB561D1, ATXN7L2, GNAI3, CACNA1I, PSMA5, UPB1, GGT5, DCLRE1B, AP4B1, RSBN1, CHI3L2, C22orf23, POLR2F, LOC100130899, EIF3L, SCARNA2, TMEM167B, WNT2B, ST7L, PRPF38B, MIR1972-2, MIR1972-1, MICALL1,
CMTM2, CMTM3, CKLF, CMTM1, CMTM4, CKLF-CMTM1, KCNA10, TK2, IL34, AMPD2, SPMIP8, SHANK2, AGL, TAF13, CNGB1, MIR140, SPATA42, LHFPL7, LOC440600, RHBDD3, THOC5, SLC16A4, SMTN, SRRD, HPS4,
TFIP11, ASPHD2, PLA2G3, CHTF8, HAS3, SNTB2, HIPK1, MEI1, CLDN5, LINC00895, SLC7A6, DLG2, DDX28, CARMIL2, LOC729506, RANBP10, TSNAXIP1, TNNI3K, PLLP, SLC16A8, GP1BB, SEPTIN5, SEPT5-GP1BB, DENND2D, BAIAP2L2,
LOC100129620, SORT1, AMIGO1, DNAJA2, MIR3928, MIR4534, SOX10, RNF185, CFAP276, ELAPOR1, MN1, FNDC7, SIAH1, LOC100507577, ABCC11, MTSS2, GRAP2, WDR77, OVGP1, C1orf162, ATP5PB, SLC1A7, MAGI3, RAP1A, LINC01160,
INKA2-AS1, DDX20, TNFRSF13C, PDGFB, KCNC4, PHETA2, SMDT1, NAGA, VAV3-AS1, OGFRP1, TCF20, CRYBA4, CRYBB2, CRYBB1, GAS2L1, RASL10A, CYP2D6, CYP2D7, PRMT6, EMID1, N4BP1, MIR548J, UTP4, EWSR1, DRG1,
MCHR1, PPM1F, IRX6, TOP3B, SMPD3, UFD1, SLC7A6OS, SERPIND1, DUS2, OLFM3, PIK3IP1, DNER, ADSL, LIMK2, LRRC74BNL, PEX26, CTCF, TUBA8, PATZ1, ACTR3BP5, P2RX6, FPGT-TNNI3K, PICK1, PID1, GTPBP1,
SGSM1, TBX1, COL11A1, POM121L4P, APOOP5, OLFML3, SACK1F, YWHAH-AS1, YWHAH, AK5, MAML2, COL24A1, VAC14-AS1, P2RX6P, SLC7A4, NETO2, INKA2, CLEC18A, NDUFA6, CES2, MMP2, HDIP1, SNAP29, C22orf39, MRPL40,
CYTH4, MRTFA, CRKL, ZFP1, YPEL1, ZNRF1, LDHD, CES1P2, IFT27, XBP1, LL22NC01-81G9.3, MIR3199-1, MIR3199-2, PITPNB, CCDC117, CIMIP4, TST, MPST, CSF2RB, NCF4, MLKL, TANGO6, C22orf31, MYLK3, ORC6,
VPS35, LINC00999, TSSK2, ESS2, KCNJ4, MARVELD3, IST1, ATXN1L, ZNF821, SNORA70D, PHLPP2, DGCR6L, MIR1286, RTN4R, MIR4761, MIR301B, MIR130B, GPT2, TMEM191A, SYNGR1, TTC28-AS1, AP1B1P1, SNORD71, RFPL2, FOXRED2,
RFPL3S, RFPL3, RTCB, RAC2, CBLN1, C16orf78, LRRC74B, LONP2, KLHL22, SSTR3

Gene list: KMS20
cell line derived from haematopoietic_and_lymphoid_tissue (Cancer Cell Line Encyclopedia)
